# primitive pectoral fin adductor

Organism: Danio rerio
Source: Alliance of Genome Resources curated wild-type expression
Aspect: zebrafish anatomy

Adductor that originates at the cleithrum the muscle fibers run in sheets along the endoskeletal disk extending dorsally and caudally from its base. Distally, the muscles insert onto the fin membrane.

Genes expressed here (5):
- pax3b (paired box 3b): (Hatching:Long-pec, RNA in situ) PMID:34435397
- lbx1a (ladybird homeobox 1a): (Hatching:Long-pec, RNA in situ) PMID:34435397
- myog (myogenin): (Hatching:Long-pec, RNA in situ) PMID:34435397
- pax3a (paired box 3a): (Hatching:Long-pec, RNA in situ) PMID:34435397
- met (MET proto-oncogene, receptor tyrosine kinase): (Hatching:Long-pec, RNA in situ) PMID:34435397

Identifier: ZFA:0005650
Parent terms: is a anatomical entity; is a adductor muscle; part of pectoral fin musculature
